cytoplasmic vesicle
Bos taurus, Gene Ontology annotations

A vesicle found in the cytoplasm of a cell.

Identifier: GO:0031410
Parent terms: is a intracellular vesicle; part of cytoplasm
Child terms with annotated genes: GARP complex (5); endosome (748); Golgi-associated vesicle (63); transport vesicle (259); coated vesicle (177); endocytic vesicle (128); cytoplasmic vesicle membrane (711); chitosome (16); pigment granule (87); cytoplasmic vesicle lumen (10); sperm cytoplasmic droplet (3); mitochondrion-derived vesicle (2); secretory vesicle (387); endosomal intralumenal vesicle (7)
Aspect: cellular component
Further genes annotated only to more specific terms: 1247
Evidence codes: EXP inferred from experiment; IBA biological aspect of ancestor; IDA direct assay; IEA electronic annotation; ISS sequence or structural similarity; TAS traceable author statement

Genes annotated directly (18):
- HYAL2 (hyaluronidase 2): is active in, IBA | located in, ISS
- SPRED1 (sprouty related EVH1 domain containing 1): colocalizes with, IEA
- CMTM3 (CKLF like MARVEL transmembrane domain containing 3): part of, IEA
- MYO1D (myosin ID): located in, ISS (part of intestinal villus)
- RAC1 (Rac family small GTPase 1): located in, IEA | is active in, IBA
- EMP2 (epithelial membrane protein 2): colocalizes with, ISS
- TRAF3IP2 (TRAF3 interacting protein 2): is active in, IEA
- SLC1A3 (solute carrier family 1 member 3): located in, IDA (part of capillary endothelial cell; part of vasculature of brain; part of perinuclear region of cytoplasm) PMID:22392649
- SERPINA3-1 (serpin peptidase inhibitor, clade A (alpha-1 antiproteinase, antitrypsin), member 3): located in, IDA PMID:10567388
- ABCA4 (ATP binding cassette subfamily A member 4): located in, EXP PMID:21721517; IEA
- CCDC198 (coiled-coil domain containing 198): part of, IEA
- ARRB1 (arrestin beta 1): is active in, IBA | located in, IDA PMID:10521508; IEA
- SLC30A7 (solute carrier family 30 member 7): is active in, IBA | located in, ISS; IEA
- AMOTL2 (angiomotin like 2): located in, IEA | is active in, IBA
- ATP7B (ATPase copper transporting beta): colocalizes with, IEA
- HYAL1 (hyaluronidase 1): is active in, IBA | located in, IEA; ISS
- CLIC5 (chloride intracellular channel 5): located in, TAS PMID:10793131
- ELAVL1 (ELAV like RNA binding protein 1): is active in, IEA

Genes annotated directly: located in, IEA; ISS (6):
- APP (amyloid beta precursor protein)
- IST1 (IST1 factor associated with ESCRT-III)
- PGAP3 (post-GPI attachment to proteins phospholipase 3)
- RAB13 (RAB13, member RAS oncogene family)
- SNX17 (sorting nexin 17)
- TBC1D2 (TBC1 domain family member 2)

Genes annotated directly: located in, IEA (157):
A0AAA9SGM6, A0AAA9TZ89, A0AAA9U0R7, ACSBG1, ADD2, ANG2, ANKRD27, ANXA1, AOAH, AP1B1, AP2A2, AP2B1, APOA1, APPL2, AQP2, ARCN1, ARHGEF2, ARRB2, ARRDC1, ATM, ATP7A, AXIN1, AZIN2, BICD1, BICD2,
BLOC1S6, C19H17orf75, CCDC88A, CD93, CHMP3, CIMAP3, CLCN3, CLN3, CLVS2, COMMD9, COPE, CORO7, CRACR2A, CXCR4, DBH, DLL1, DPP7, DSC2, DVL1, DVL2, ECPAS, EEA1, ENPEP, ERBB2, ESD,
FAM3C, FAM91A1, FGFR1, FGFR2, FLRT1, FNBP1L, GAD2, GIPC1, GRP, HPS4, HYAL3, IFT20, IL15RA, ITCH, ITGA5, JMY, KCNQ1, KDR, KIAA0319, KIF16B, LAMP3, LAPTM5, LNPEP, LRP6, LRRK2,
MAPK8IP3, MIB1, MLC1, MME, MMP14, MPDZ, MYO5A, MYO5B, MYO6, MYOF, N4BP3, NKD2, NOSTRIN, NOTCH1, NRSN2, OPRL1, PDGFRB, PDPK1, PIGT, PKD2L1, PLEKHF2, PRDX5, PRF1, PRSS16, PSMC5,
PTPN23, RAB11A, RAB11FIP1, RAB11FIP4, RAB17, RAB23, RAB37, RAB44, RAB5B, RAB5C, RAB6A, RABEP1, RESP18, RINL, RNASE6, RUSC2, SEC31A, SFTPA1, SGK3, SGSM1, SGSM2, SH3TC2, SLA2, SLC30A8, SLC30A9,
SLC39A2, SNAPIN, SOCS1, SPAST, SPATA1, SPG11, SPHK1, SPRED2, STOML1, STX12, SYTL2, TAOK2, TBC1D12, TBC1D14, TBC1D23, TBC1D2B, TEPSIN, TFR2, TFRC, TH, TMEM163, TRPM7, UQCC1, USP6NL, UVRAG,
VAMP7, VGF, VIPAS39, VPS11, VPS45, WDR11, ZFYVE21

Genes annotated directly: is active in, IBA (24):
- AGFG2 (ArfGAP with FG repeats 2)
- ALS2CL (ALS2 C-terminal like)
- AMOTL1 (angiomotin like 1)
- CAV1 (caveolin 1)
- CD164 (CD164 molecule)
- DYSF (dysferlin)
- E1BBU8
- FDPS (farnesyl diphosphate synthase)
- FLOT2 (flotillin 2)
- GBP1 (guanylate binding protein 1)
- HAP1 (huntingtin associated protein 1)
- HYAL4 (hyaluronidase 4)
- LOC107131333 (guanylate-binding protein 6-like)
- LOC132342100 (guanylate-binding protein 2)
- LOC513659 (guanylate-binding protein 6)
- OCEL1 (occludin/ELL domain containing 1)
- PLD2 (phospholipase D2)
- RAC2 (Rac family small GTPase 2)
- RHOBTB1 (Rho related BTB domain containing 1)
- RHOBTB2 (Rho-related BTB domain containing 2)
- RUSC1 (RUN and SH3 domain containing 1)
- SNX33 (sorting nexin 33)
- TMEM198B (transmembrane protein 198B)
- TRAK2 (trafficking kinesin protein 2)

Genes annotated directly: is active in, IBA | located in, IEA (8):
- AGFG1 (ArfGAP with FG repeats 1)
- AMOT (angiomotin)
- CAV2 (caveolin 2)
- FLOT1 (flotillin 1)
- HTT (huntingtin)
- KIAA0319L (KIAA0319 like)
- NUMB (NUMB endocytic adaptor protein)
- TMEM198 (transmembrane protein 198)

Genes annotated directly: located in, ISS (10):
- ATP8A1 (ATPase phospholipid transporting 8A1)
- PDE6D (phosphodiesterase 6D)
- RHCG (Rh family C glycoprotein)
- SERPINA3 (serpin peptidase inhibitor, clade A (alpha-1 antiproteinase, antitrypsin), member 3)
- SERPINA3-2 (SERPIN A3-2)
- SERPINA3-3 (endopin 1b)
- SERPINA3-6 (serpin A3-6)
- SERPINA3-7 (endopin 2)
- SERPINA3-8 (SERPINA3-8)
- SOD1 (superoxide dismutase 1)

Genes annotated directly: located in, ISS; IEA (25):
CEP290, COMMD1, COMMD7, DMTN, DNM1, FOLR1, GABARAP, HAX1, HCRT, HTR2A, KCNK1, MAP1LC3B, MARCHF2, MPEG1, MYO1C, MYOC, RAB11B, RAB25, RAB5A, RAB6B, RAB7A, SIGMAR1, TBC1D7, TMEM35A, TTC5
